TIOXOLONE
Homo sapiens, Probes & Drugs

Targets (8):
- HTT (huntingtin): biochemical pActivity 4.75
- MAOA (monoamine oxidase A): biochemical pActivity 5.01
- MAOB (monoamine oxidase B): biochemical pActivity 5.02
- CA2 (carbonic anhydrase 2): inhibitor; biochemical pActivity 5.75
- ALPG (alkaline phosphatase, germ cell): biochemical pActivity 4.92
- MAPT (microtubule associated protein tau): biochemical pActivity 4.82
- IAP: biochemical pActivity 5.08
- HPGD (15-hydroxyprostaglandin dehydrogenase): biochemical pActivity 4.45
